Organism: Mus musculus
Source: Gene Ontology annotations
Aspect: biological process
Evidence codes: ISO sequence orthology

Genes annotated directly (1):
- Taf8 (TATA-box binding protein associated factor 8): acts upstream of or within, ISO PMID:14580349

GO term: DNA-templated transcription open complex formation
Any process involved in the melting of the DNA hybrid of the core promoter region within the transcriptional closed complex of an RNA polymerase preinitiation complex (PIC) to produce an open complex where the DNA duplex around the transcription initiation site is unwound to form the transcription bubble.
Identifier: GO:0001112
Synonyms: DNA-dependent transcriptional open complex formation; DNA-templated transcriptional open complex formation
Parent terms: is a protein-DNA complex remodeling; part of DNA-templated transcription initiation
